FAM90A16 (Homo sapiens): relations recorded in curated interaction databases

FAM90A16 interacts with SNCG (IntAct) [PMID 17353931].